Phenotype: increased vertical stereotypic behavior
Species: Mus musculus
Database: Mouse Genome Informatics, Mammalian Phenotype annotations of single-gene genotypes
Description: increase in the frequency of bursts of vertical crossings (greater than one per second) in a time period
Identifier: MP:0009849
Parent terms: is a increased stereotypic behavior

Genes whose perturbation gives this phenotype (4):
- Atp2b1 (ATPase, Ca++ transporting, plasma membrane 1): Atp2b1<Tg(Thy1-CHMP2B*)1Rene>/Atp2b1<Tg(Thy1-CHMP2B*)1Rene> PMID:27329763
- Impa1 (inositol (myo)-1(or 4)-monophosphatase 1): Impa1<tm1Lex>/Impa1<tm1Lex> PMID:17460611
- Pdzd8 (PDZ domain containing 8): Pdzd8<tm1b(EUCOMM)Wtsi>/Pdzd8<tm1b(EUCOMM)Wtsi> PMID:35227461
- Zdhhc17 (zinc finger, DHHC domain containing 17): Zdhhc17<Gt(RRJ233)Byg>/Zdhhc17<Gt(RRJ233)Byg> PMID:21775500
